Organism: Bos taurus
Source: Gene Ontology annotations
Aspect: biological process
Evidence codes: IEA electronic annotation

Genes annotated directly: involved in, IEA (5):
CSDE1 HNRNPD SYNCRIP PABPC1 DHX9

Further genes annotated to more specific terms (2):
TENT4A, TENT4B

GO term: negative regulation of nuclear-transcribed mRNA catabolic process, deadenylation-dependent decay
Any process that stops, prevents or reduces the frequency, rate or extent of nuclear-transcribed mRNA catabolic process, deadenylation-dependent decay.
Identifier: GO:1900152
Synonyms: down regulation of deadenylation-dependent mRNA decay; down regulation of mRNA breakdown, deadenylation-dependent decay; down regulation of mRNA catabolic process, deadenylation-dependent; down regulation of mRNA catabolic process, deadenylylation-dependent; down regulation of mRNA catabolism, deadenylation-dependent; down regulation of mRNA catabolism, deadenylylation-dependent
Parent terms: is a regulation of nuclear-transcribed mRNA catabolic process, deadenylation-dependent decay; is a negative regulation of mRNA catabolic process
Regulates: negatively regulates nuclear-transcribed mRNA catabolic process, deadenylation-dependent decay
Child terms with annotated genes: negative regulation of nuclear-transcribed mRNA poly(A) tail shortening (2)
